Organism: Homo sapiens
Source: Enrichr library Rare Diseases GeneRIF ARCHS4 Predictions
Set type: genes associated with a disease
Resource: https://www.ncbi.nlm.nih.gov/gene/about-generif

Genes (200):
ACP2, ACP5, ADA2, ADPRH, AMPD3, ANXA5, APOL2, APOL3, APOL6, ARHGAP31, ARPC1B, ARPC4, BCL3, C1QA, C1QC, C3AR1, CAPG, CAPZB, CCL2, CCL8, CCR1, CCR5, CCRL2, CD14, CD163,
CD274, CD4, CD40, CD63, CD68, CD86, CEBPB, CMKLR1, CMPK2, CREG1, CSF1R, CTSD, CTSH, CTSL, CTSZ, CXCL10, CXCL11, CXCL9, CYBB, CYP1B1, DDX60, DDX60L, DHX58, DRAM1, DTX3L,
EHD1, EHD4, EMILIN2, EMP3, ENG, EPSTI1, FAM20C, FCER1G, FCGRT, FOLR2, FPR3, FTL, GBP1, GBP2, GBP4, GM2A, GNAI2, GNS, GPR84, GRN, HAPLN3, HCK, HELZ2, HERC6, HEXB,
HLA-A, HLA-DRB1, ICAM1, IFI16, IFI30, IFI35, IFI44, IFI44L, IFI6, IFIH1, IFIT1, IFIT2, IFIT3, IFNB1, IFNGR2, IL10RA, IL15RA, IL1RN, IRF5, IRF7, ISG15, KCNN4, LACTB, LAMP1, LAP3,
LAPTM5, LGALS9, LGMN, LHFPL2, LILRB1, LILRB2, LILRB4, LY96, MAN2B1, MAPKAPK2, METRNL, MGAT1, MMP14, MMP19, MMP9, MOB3C, MSC, MVP, MX1, MX2, MYO9B, NAGK, NFKB1, NFKB2, NFKBIE,
NINJ1, NPC2, NPL, NR1H3, NUCB1, OAS1, OAS2, OAS3, OASL, OGFR, OSCAR, P2RY6, PARP10, PARP12, PARP14, PARP9, PDCD1LG2, PIK3AP1, PIK3R5, PILRA, PLA2G7, PLAUR, PLEKHO1, PLEKHO2, PML,
PPP1R18, PSAP, RAB20, RAB7B, RELB, RIGI, RNASE1, RNF19B, RNH1, RSAD2, S100A11, SAMD9, SAMD9L, SCPEP1, SIGLEC1, SIGLEC9, SIRPA, SLAMF7, SLAMF8, SLC15A3, SLC2A6, SLC43A3, SPHK1, SQOR, SRC,
STAB1, STAT1, STAT2, TAP1, TBC1D2, TCIRG1, TICAM1, TNFAIP2, TNFRSF1B, TNFSF10, TNIP1, TRAF1, TREM2, TRIM21, TRIM22, TRIM25, TSPAN4, TSPO, TYMP, UNC93B1, USP18, VSIG4, WARS1, WDR1, ZNFX1

Set: Nipah virus encephalitis
